# increased histone H3-K4 acetylation during vegetative growth

Organism: Schizosaccharomyces pombe
Source: PomBase single-locus phenotype annotations

A cellular process phenotype observed in the vegetative growth phase of the life cycle in which acetylation of lysine at position 4 of histone H3 occurs to a greater extent than normal.

Genes whose perturbation gives this phenotype (3):
- clr6 (class 1 histone deacetylase Clr6): clr6-1 (amino_acid_mutation, Not assayed or wild type, Western blot assay) PMID:15483052
- epe1 (Jmjc domain-containing protein Epe1): epe1+ (wild_type, Overexpression, Chromatin immunoprecipitation experiment) PMID:12773576
- sir2 (histone deacetylase, Sirtuin family, NAD-dependent Sir2): sir2delta (deletion, Western blot assay) PMID:20299449

Further genes annotated to more specific terms (1):
- set1 (histone H3-K4 methyltransferase Set1)

Identifier: FYPO:0004238
Synonyms: increased histone H3K4 acetylation during vegetative growth
Parent terms: is a increased histone acetylation during vegetative growth
Child terms with annotated genes: increased histone H3-K4 acetylation at protein coding gene during vegetative growth (1); increased histone H3-K4 acetylation at LTR during vegetative growth (1)
